Gene set: gpr39
Species: Homo sapiens
Database: Harmonizome dataset GeneRIF Biological Term Annotations
Set type: biological term
Association: gene-biological term associations from literature-supported statements describing functions of genes
Measurement: association by literature curation

Genes (7):
CLU, GHRL, GHSR, GPR39, NTSR2, PKIB, SERPINF1
